GO term: transmembrane transporter complex
Species: Xenopus tropicalis
Database: Gene Ontology annotations
Description: A transmembrane protein complex which enables the transfer of a substance from one side of a membrane to the other.
Identifier: GO:1902495
Parent terms: is a membrane protein complex; is a transporter complex
Child terms with annotated genes: monoatomic ion channel complex (177); respiratory chain complex I (40); respiratory chain complex III (9); respiratory chain complex IV (21); ATPase dependent transmembrane transport complex (34)
Aspect: cellular component
Evidence codes: IBA biological aspect of ancestor; IEA electronic annotation

Genes annotated directly (1):
- uqcr11 (ubiquinol-cytochrome c reductase, complex III subunit XI): part of, IEA

Genes annotated directly: part of, IBA (8):
chrna10, chrna9, htr3a, htr3b, LOC100494266, LOC101731452, LOC116410385, trpa1

Further genes annotated to more specific terms (280):
atp6v1c2, atp5f1b, kcna6, scn4a, ndufa10, grin2b, ndufs2, atp6v0d2, uqcrq, atp6v0c, cox7a2, cox5a, ndufb4, chrna1, kcna1, atp1b3, hcn2, chrnb1, ndufb3, scn1b, kcng4, mt-co1, cacna1h, cngb3, grik1,
ndufv1, atp6v1g2, ndufa8, abhd6, kcnab1, scn2b, cox5b.2, gria4, mt-co2, kcnip1, ndufv3, cox4i2, kcnv1, trpc4, scnn1g, atp5mc3, cacna1e, kcnip2, kcna3, LOC101732933, chrna5, kcnc1, dpp10, coxfa4, ndufs1,
uqcr10, mt-nd5, smdt1, cacna1i, kcng1, ndufs4, grik5, scn8a, atp1b4, mt-nd4, LOC100496654, cnga3, cox7c, chrnb4, ndufaf2, grin2a, amigo1, cox7b, tcirg1, lrrc8e, kcnip3, kcnq4, trpc6, mcub, atp5f1a,
kcns1, gria3, ndufb5, kcnd2, grin2c, ndufb9, micu1, mt-nd4l, atp5mf, atp6ap1l, mt-nd1, kcng2, cox7a2l, atp5f1e, cnga2, uqcrc1, kcnd1, kcnh5, ndufb10, kcna7, atp6v0a4, cacna1b, shisa6, atp5pf, cacna2d3,
atp6v1b2, kcnd3, LOC100127750, chrne, cnga4, kcnc2, cnga1, hcn1, kcns2, LOC100492908, atp6v0d1, scn3b, cox6a2, gria1, cngb1, scn2a, ndufs3, kcnq3, cox5b, cacna1g, atp5mg, scnn1a, micu3, atp6v1g1, uqcrb,
cacng8, atp12al, scn4b, grid1, abcb8, scnn1b, atp6v0b, cacng1, ndufc2, micu2, trpc1, mtnap1, shisa8, atp6v0e2, atp6v1a, grik2, grik4, kcnab2, lrrc52, cftr, scn1a, cacnb1, cacng5, cox6b1, mt-nd2,
ndufa6, cacna1f, cacng4, ndufa5, vwc2l, LOC100497714, chrna6, mcu, atp1a2, uqcrc2, atp5po, LOC100495196, cacnb2, atp6v0a2, XB5730115, atp6v1c1, cacna1a, grin2d, grid2, dpp6, atp5f1d, atp6v1d, mt-atp6, kcnq1, ndufs8,
LOC100494007, hcn4, kcnmb4, cacna2d4, mt-cyb, atp6v1al, kcnab3, atp5f1c, kcnv2, kcna10, atp6v1b1, ndufv2, kcnmb1, ndufb7, cacna1s, ndufb1, atp1a1, ndufb6, cacng2, ttyh3, kcnq2, ndufa13, trpc3, kcna5, kcnq5,
chrng, kcng3, atp4b, stac3, trpc2, cacna2d2, vwc2, atp6v1g3, atp6v1f, kcnip4, atp1b1, ndufb2, cox6cl, atp6ap1.2, grik3, kcna4, kcnmb3, kcna2, kcns3, grin1, ndufa2, kcne1, clcn7, cacna2d1, gria2,
atp6v0a1, atp6ap1, ndufs6, chrna4, uqcrh, ndufa3, cacng6, ndufs7, kcnf1, atp5pd, atp1b2, ndufa12, kcnb1, cox7a1, cyc1, grik5l, atp6v1h, ATP6, abcg5, kcnmb2, chrnb2, cacnb3, LOC100487782, cacna1c, cox6a1,
shisa9, kcnh1, chrna7, ndufa7, LOC100493708, scn3a, cacng7, ND3, COX1, ndufa11, me1, chrnb3, atp6v0e1, chrnd, cachd1, scn5a, uqcrfs1, dvl1, unc80, kcnb2, kcnc4, cacnb4, atp5me, trpc5, atp5mc2,
vwc2l.2, cox4i1, cacng3, ndufab1, cox6c
